Organism: Sus scrofa
Source: Gene Ontology annotations
Aspect: biological process
Evidence codes: IEA electronic annotation; ISS sequence or structural similarity

Genes annotated directly (3):
- CDK1 (cyclin dependent kinase 1): involved in, IEA
- AURKB (aurora kinase B): involved in, ISS
- KAT5 (lysine acetyltransferase 5): involved in, IEA

Further genes annotated to more specific terms (4):
- MAD2L1BP (MAD2L1 binding protein)
- NUMA1 (nuclear mitotic apparatus protein 1)
- SKA1 (spindle and kinetochore associated complex subunit 1)
- SKA3 (spindle and kinetochore associated complex subunit 3)

GO term: positive regulation of mitotic sister chromatid segregation
Any process that starts or increases the frequency, rate or extent of sister chromatid segregation during mitosis.
Identifier: GO:0062033
Parent terms: is a regulation of mitotic sister chromatid segregation; is a positive regulation of chromosome segregation; is a positive regulation of chromosome organization
Regulates: positively regulates mitotic sister chromatid segregation
Child terms with annotated genes: negative regulation of mitotic spindle assembly checkpoint signaling (3); positive regulation of mitotic spindle elongation (1)
